Organism: Homo sapiens
Source: Harmonizome dataset DISEASES Text-mining Gene-Disease Association Evidence Scores
Set type: disease
Association: gene-disease associations from automated text-mining of biomedical literature
Measurement: association by text-mining

Genes (797):
KRAS, NRAS, HRAS, SMAD4, TP53, MSLN, CDKN2A, SLC29A1, MUC1, CDH1, S100P, MUC4, EGFR, CD44, AKT1, SST, PSCA, MUC2, ERBB2, PROM1, MIR21, MUC5B, BRCA2, CEACAM6, GLI1,
PRSS1, SHH, BHLHA15, CCK, L1CAM, TGFB1, SMUG1, SFN, EML1, CELA3B, MIR217, CELA1, CCND1, CD24, PTGS2, ZEB1, NUPR1, CLDN18, SRC, GAST, KRT7, MUC6, REG3A, CHGA, NOTCH1,
PARPBP, NES, VEGFA, AFP, PTF1A, RRM2, TFPI2, SMO, BIRC5, TNFSF10, CCKBR, HMGA1, S100A4, FSCN3, KRT20, MMP9, MMP2, FSCN1, MTOR, SPARC, IGF1R, PCNA, SPINK1, FSCN2, CCKAR,
MMP7, SLC28A1, NTS, RECQL, STAT3, CASP3, MUC16, CDX2, INS, BAX, FN1, DCK, XIAP, GGT2P, ZBTB26, CTSE, KRT19, S100A6, MDM2, SMAD2, PLAU, TTLL4, SYP, SLC44A4, ALB,
HDAC1, CLDN4, EPCAM, RNASEH2A, RALB, CDKN1A, ERICH1, S100PBP, GCG, PRSS3, ZC3H7A, SSTR2, QSOX1, MIR10B, RPE, AGR2, MET, RGL3, RREB1, NSD3, RRM1, HPSE, SLC35F6, DCLK1, RAD54L,
CTNND1, GIPC1, ZHX2, EZH2, ENO2, LUM, CXCL8, ATM, GRP, LGALS9C, LGALS1, NKRF, HDAC9, ALPG, CSK, LOX, IGF1, PALB2, CDA, CD34, ALPP, TGFBR2, ALPL, YPEL1, GGT1,
DPYD, CDH2, STK11, FGF2, EZR, PMS2P3, YTHDC2, CA2, TRIM29, AKT2, LSM1, VEGFC, NRP1, HIF1A, ANKRD22, SMAGP, BEND4, SEL1L, SOX9, DYRK1B, REG4, PPY, ZG16B, NLRP2, EPHA2,
PTEN, FGFBP1, SPP1, S100A2, BNIP3, FOXP3, ABCC5, TYMP, GLI2, RNF43, SMAD6, ZNF135, THBS1, SMAD7, ABCG2, ADAM9, TRPM8, ACTR1A, CD4, PROK1, CLDN7, BCL2L1, REG1B, VPS50, TJP2,
ABCC1, CTDSP1, NR5A2, TAX1BP3, FGF1, CTNNB1, IFNA1, NKX6-2, ABCC3, GNAS, EPHB2, RNF13, LGALS3, JUN, OLFM4, CCN2, TGM2, BRCA1, VGLL4, MMP14, ANXA2, ELAVL1, ARTN, LCN2, LAS1L,
PALLD, BRSK2, RARG, PCSK7, SDCBP2, MEN1, PRKD1, MLH1, TNF, HMGA2, FGFR2, CXCL12, TRIM33, ABCC13, PTHLH, MIR221, COPS5, JDP2, CSF2, CLDN5, CDK4, RALGDS, IGHV3-30, RIOK3, CDKN1B,
USP9X, RGL2, MIR211, NOX4, SLC39A4, NOP14, TOM1L1, KRT8, EBAG9, TRPM7, IGF2, IGHM, LHX1, MAML3, ANXA5, TBX4, ANXA8, KLF4, CDC25B, PARP1, RTRAF, CD151, DEFB129, ARMC3, NPDC1,
NPTX2, TSPAN8, SNED1, RGS5, PNLIPRP1, HEY1, BCL10, RALA, TERT, CTAG2, IER5, MIR212, PENK, MIR100, GATA6, H3-7, PTCH1, ZEB2, HOXB7, ACTR1B, H3-3A, H3-3B, LGALS7, TUSC3, EIF4EBP1,
EPHA3, LHX2, MRPS7, PLK1, EIF2AK3, DNAJB11, CFTR, TNFRSF10B, SCTR, FLT1, SOX2, CASP8, TYMS, ABCB1, PRKD3, MKI67, DNTT, RNASE1, ENO1, NLRP11, CHEK1, PSMD11, PRG1, SMAD3, TIMP1,
MAP4K4, IGFBP3, ARID1A, RAC1, CX3CR1, PLEC, RAB20, IER3, CPB1, GPR161, MIR210, BMI1, NANOG, ACTN4, LDB1, SKP2, MSX2, MSH2, CLIC3, PEX6, CDC42BPA, TP53INP1, PSMA3, UCKL1, PLPP5,
DMKN, SERPINB5, FOXE1, TBX1, SBF2, CTSB, UCK1, CEACAM5, LOXL2, VOPP1, NMI, CCND3, PSMB2, UQCRB, MAPK3, FASN, DES, AREG, CLEC4D, F3, GDF15, TFF2, TNFRSF6B, SFRP1, TULP3,
ALOX5, FASLG, CRABP2, TAP1, KIF16B, XRCC1, CD40, SLCO3A1, SENP3, ALCAM, SDC2, PGRMC1, ABO, MAGEA3, HBEGF, RAC3, YAP1, TNFRSF10A, ECT2, DNMT3B, POP4, ABCC4, FUT8, PYY, SMURF1,
PAK1, ASAP2, CD68, ERBB3, HDAC2, VHL, PER2, ITGB1, CPEB4, TIPIN, ANXA1, COL18A1, MIRLET7D, CUZD1, EEF1A2, SEBOX, CBX4, CCND2, B3GALT6, NGF, UCK2, ARID4B, IL17C, HTATIP2, EPHA5,
PDSS1, ECH1, SSPN, CRP, INSR, CEL, CENPE, PIDD1, RPL6, IL2, HBA1, SNIP1, GALNT14, CCN5, SLC2A1, WNT7B, TGFBR1, TOP1, GNRH1, SETD1A, CAV1, CCNB1, CXCR4, KRT17, ABL2,
CTSL, MAP2K4, AGTR1, GSPT2, NCAM1, SSX4, SSX4B, CAP1, FLT4, KITLG, SESN1, EPHA4, GABRP, ACVR1B, HBA2, CCL20, GAPDH, CEACAM7, MYO10, MYO18B, NEK8, PDIA2, CLDN1, FGFR1, PSMC3,
CD9, ADAM15, CEACAM8, IL6, TMPRSS4, OTOA, MTAP, TRPC6, PLOD3, SIRT1, CX3CL1, ING5, GADD45GIP1, HTR1E, PIM3, AMBRA1, FOXM1, DESI2, NFKBIA, IL24, NOTCH2, SLC28A3, KISS1, NOTCH2NLA, USP11,
GP2, SMARCA4, PFDN5, RPS6KB1, BTF3, HIPK1, TGFB2, GPC1, SOD2, MDK, RPN2, HMX1, MIR31, KRT18, LSP1, MIR222, ILK, MUC7, AK6, NRP2, PGF, MBOAT2, ODC1, BCL2, PKN1,
CIP2A, CD101, ZNF415, RPS9, SIN3B, WWOX, DOHH, GADD45A, MAP3K2, FOS, NALF2, SHF, LIN28B, HNRNPA2B1, FGF7, SULF1, REG1A, PDPK1, UPP1, NALCN, ST3GAL4, SH3GLB1, CD86, NFATC2, BCL2L11,
MGAT4B, HMGB2, HHIP, IAPP, MMS19, IRAG1, WNK2, ANXA3, EPHA7, SERPINB1, CD163, HEATR6, ADAM8, GGT6, CHRNA4, NCK2, VAV1, ICAM1, FBXW7, RUNX3, NTF4, DNAJA1, THOC1, HRG, PEBP1,
PTPN13, MSLNL, MLKL, PRDX4, TMSB10, PPID, CASP9, TTL, GGTLC1, ROBO1, ADAM17, PTMS, NKX1-1, ITGAM, MRPL19, IL1R1, CPN1, EDIL3, PDCD4, LPAR3, CTTN, AKR1B10, NONO, MNX1, FOSL1,
EPHA1, MKNK2, MAP3K10, CHKA, RASSF1, GLRX, ADRA1D, CGB7, CGB5, CGB3, CGB8, CHGB, INSM1, IFNA21, IFNA17, SPAM1, MIR192, CHRDL2, ABCC10, ACIN1, CIZ1, MAST4, AZGP1, NACC1, MAP3K14,
ARID2, MUC17, SPOCK1, KMT2A, VEGFD, TRAP1, ESRP1, ALDH1A2, KDM2B, CLEC4A, CST6, COL6A3, MAPK8IP1, PRRX1, ONECUT1, KIF20A, RBBP6, UGT8, LAMC2, DNMT1, EXOC2, RALBP1, LUZP4, ARG2, HIF3A,
PLA2G6, HDGF, SRMS, TXN, MON1A, CCNE2, CASK, ISL1, SNCG, PIGA, KCNJ1, F2RL1, CALB2, LTBR, NEUROG3, KRT5, NME1, SERPINA2, CA9, PAX8, GPANK1, GPC3, IDH1, CD99, TNFRSF14,
IFNA2, E2F1, PTN, RET, AGO2, RAC2, PDYN, JAK1, SERPINH1, PLA2G1B, DUSP6, GLYAT, USP22, NR1I2, SLC22A11, PIK3CA, E2F8, DLL4, PCBP1, MAGEA6, FOXL1, CTDSPL, CCL2, WASL, FERMT2,
MTA2, TNFRSF10D, MAL2, EREG, DAXX, DPYSL3, MUC13, FLNA, SERPINA1, PHLPP2, ABCC8, SPARCL1, CRK, STX2, G6PC1, ASAP1, CREBBP, CBX7, CS, PRELP, EIF3F, VNN1, PPP2R2A, MMP21, RAP2A,
MARVELD2, EYA2, CIB2, PAGE5, LTBP4, NTN1, HNF1B, RRAS2, CTSZ, MMP1, ICMT, SYCP1, TMPRSS3, MSH6, RPS6, EFNA3, PXN, S100A8, HOXB3, EXO1, TEAD2, BMAL1, HOXB1, EWSR1, HNRNPF,
XRCC2, DSTN, MVP, CTBP2, TPX2, TIA1, CALCA, ERCC1, PLXNB1, SERPINB2, PLSCR1, SSBP1, FCGBP, SLC28A2, MIR145, ATRX, RDX, ARHGEF10, GFPT1, FOXA1, ASNS, CALU, DECR1, PTTG1, EEF1D,
RXRA, FXYD3, UNC5C, PPIA, EEF2K, TNFRSF10C, LYPD3, HMGB1, BCAS1, APOC1, EFEMP1, LDHA, CCAR2, IGF2BP3, RELA, STRC, STRCP1, CREB3L4, ROBO4, ZP4, PLIN3, TTK

Gene list: pancreatic carcinoma
A carcinoma that is manifested in cells found in the tissues of the pancreas.. Tumors or cancer of the PANCREAS. Depending on the types of ISLET CELLS present in the tumors, various hormones can be secreted: GLUCAGON from PANCREATIC ALPHA CELLS; INSULIN from PANCREATIC BETA CELLS; and SOMATOSTATIN from the SOMATOSTATIN-SECRETING CELLS. Most are malignant except the insulin-producing tumors (INSULINOMA).|A carcinoma that is located_in cells found in the tissues of the pancreas. (Experimental Factor Ontology, EFO_0002618)
